Organism: Homo sapiens
Source: DrugCentral

Targets (58):
- DRD1 (dopamine receptor D1): pKi 5.372; gpcr
- LCK (LCK proto-oncogene, Src family tyrosine kinase): pIC50 5.095; kinase
- ADRA2A (adrenoceptor alpha 2A): pKi 6.139; gpcr
- PGR (progesterone receptor): pIC50 6.89; nuclear hormone receptor
- CHRM3 (cholinergic receptor muscarinic 3): pKi 6.201; gpcr
- BDKRB2 (bradykinin receptor B2): pKi 4.919; gpcr
- EBPL (EBP like): pKi 8.55; enzyme
- CHRM1 (cholinergic receptor muscarinic 1): pKi 6.167; gpcr
- SLC22A2 (solute carrier family 22 member 2): pIC50 4.061; transporter
- HTR6 (5-hydroxytryptamine receptor 6): pKi 5.98; gpcr
- HRH2 (histamine receptor H2): pKi 5.034; gpcr
- SLC6A4 (solute carrier family 6 member 4): pKi 5.907; transporter
- ADORA2A (adenosine A2a receptor): pKi 5.4; gpcr
- OPRD1 (opioid receptor delta 1): pKi 5.328; gpcr
- PPP3CA (protein phosphatase 3 catalytic subunit alpha): pIC50 4.515; enzyme
- ERBB2 (erb-b2 receptor tyrosine kinase 2): pIC50 5.53; kinase
- TACR2 (tachykinin receptor 2): pKi 5.913; gpcr
- MC3R (melanocortin 3 receptor): pKi 4.761; gpcr
- HTR1A (5-hydroxytryptamine receptor 1A): pKi 5.158; gpcr
- DHCR7 (7-dehydrocholesterol reductase): pKd 9; enzyme
- TACR1 (tachykinin receptor 1): pKi 5.069; gpcr
- ADRA2B (adrenoceptor alpha 2B): pKi 5.794; gpcr
- OPRM1 (opioid receptor mu 1): pKi 5.146; gpcr
- ADORA3 (adenosine A3 receptor): pKi 5.679; gpcr
- ESRRG (estrogen related receptor gamma): pKi 7.1; nuclear hormone receptor
- HTR2C (5-hydroxytryptamine receptor 2C): pKi 6.618; gpcr
- DRD4 (dopamine receptor D4): pKi 5.407; gpcr
- AOX1 (aldehyde oxidase 1): pIC50 5.658; enzyme
- EBP (EBP cholestenol delta-isomerase): pKi 8.301; enzyme
- FYN (FYN proto-oncogene, Src family tyrosine kinase): pIC50 5.923; kinase
- HTR2B (5-hydroxytryptamine receptor 2B): pKi 5.877; gpcr
- KCNH2 (potassium voltage-gated channel subfamily H member 2): pIC50 5.8; ion channel
- ADRB3 (adrenoceptor beta 3): pKi 5.238; gpcr
- SIGMAR1 (sigma receptor chaperone 1): pKi 7.5; membrane receptor
- DRD3 (dopamine receptor D3): pKi 6.439; gpcr
- ADRA1D (adrenoceptor alpha 1D): pKi 5.611; gpcr
- ADRB1 (adrenoceptor beta 1): pKi 5.001; gpcr
- DRD2 (dopamine receptor D2): pKi 5.335; gpcr
- OPRK1 (opioid receptor kappa 1): pKi 5.204; gpcr
- NR1I2 (nuclear receptor subfamily 1 group I member 2): pKi 7.456; nuclear hormone receptor
- EGFR (epidermal growth factor receptor): pIC50 5.449; kinase
- PTGS2 (prostaglandin-endoperoxide synthase 2): pIC50 4.46; enzyme
- GPER1 (G protein-coupled estrogen receptor 1): pIC50 7.5; gpcr
- SLC6A3 (solute carrier family 6 member 3): pKi 5.835; transporter
- PTGS1 (prostaglandin-endoperoxide synthase 1): pIC50 5.357; enzyme
- CHRM5 (cholinergic receptor muscarinic 5): pKi 5.731; gpcr
- SLC6A2 (solute carrier family 6 member 2): pKi 5.836; transporter
- ESRRA (estrogen related receptor alpha): pIC50 6.7; nuclear hormone receptor
- TBXAS1 (thromboxane A synthase 1): pIC50 6.038; enzyme
- CHRM4 (cholinergic receptor muscarinic 4): pKi 6.173; gpcr
- ADORA1 (adenosine A1 receptor): pKi 4.858; gpcr
- ESR2 (estrogen receptor 2): pIC50 5.91; nuclear hormone receptor
- CHRM2 (cholinergic receptor muscarinic 2): pKi 5.557; gpcr
- HTR2A (5-hydroxytryptamine receptor 2A): pKi 5.863; gpcr
- ABCB1 (ATP binding cassette subfamily B member 1): pKi 7; transporter
- MC4R (melanocortin 4 receptor): pKi 4.533; gpcr
- ESR1 (estrogen receptor 1): modulator; mechanism of action; pKi 7.51; nuclear hormone receptor
- MC5R (melanocortin 5 receptor): pKi 4.604; gpcr

Compound: tamoxifen
